Gene list: QPCT
Species: Homo sapiens
Database: Harmonizome dataset Pathway Commons Protein-Protein Interactions
Description: glutaminyl-peptide cyclotransferase. This gene encodes human pituitary glutaminyl cyclase, which is responsible for the presence of pyroglutamyl residues in many neuroendocrine peptides. The amino acid sequence of this enzyme is 86% identical to that of bovine glutaminyl cyclase. [provided by RefSeq, Jul 2008] (NCBI Entrez Gene Database, 25797)
Link: http://www.ncbi.nlm.nih.gov/gene/25797
Set type: interacting protein
Association: protein-protein associations from low-throughput or high-throughput protein-protein interaction data
Measurement: association by data aggregation

Genes (462):
ACADM, ACOX1, ACTA2, ACTB, ACTBL2, ACTN1, AGL, AGO1, AGO2, AHCY, AHNAK, AIFM1, ALB, ALDH2, ALDH3A2, ALDH9A1, ALDOC, ALYREF, AMPD1, ANK2, ANXA1, ANXA2, ANXA4, ANXA7, APOBEC3B,
ARF1, ATG3, ATG4B, ATG7, ATP5F1A, ATP5F1B, ATP5F1C, ATP5MG, ATP5PO, BCKDHA, BRIX1, BUB3, C18orf32, C1QBP, CAD, CALML5, CALR, CAND1, CANX, CAPZB, CARM1, CAT, CBR3, CCT2, CCT3,
CCT4, CCT8, CDC5L, CDK4, CFL1, CIRBP, CLIC1, CLTC, CLTCL1, COPS5, COXFA4, CPSF6, CRKL, CSTB, CTPS1, CTSA, CTSD, CUL1, CUL2, CUL3, CUL4A, CUL4B, CUL5, CYP2C8, CYP4Z2P,
DAZAP1, DCD, DCUN1D1, DDB1, DDOST, DDX1, DDX17, DDX21, DDX3X, DDX5, DGAT2L7P, DHX15, DHX30, DHX9, DLAT, DLD, DNAJB1, DNAJC10, DOK1, DSC2, DSG1, DSP, DUT, ECH1, EEF1A1,
EEF1A2, EEF1B2, EEF1G, EEF2, EFTUD2, EIF4A1, EIF5A, EIF5A2, ELAVL1, ENO1, ENO2, EPDR1, EPPK1, EWSR1, EXOSC9, EZR, F7, FAM91A1, FASN, FLCN, FLG2, FLNA, FLNB, FNIP1, FTSJ3,
FUS, G3BP1, GABARAP, GABARAPL1, GABARAPL2, GAPDH, GART, GFAP, GPC6, GRWD1, GSN, GSTP1, GTF2I, GYG1, GYS1, H1-10, H1-2, H2AC4, H2BC13, H2BC21, H4C6, HACD3, HADHA, HADHB, HNRNPA1,
HNRNPA2B1, HNRNPA3, HNRNPAB, HNRNPC, HNRNPD, HNRNPDL, HNRNPF, HNRNPH1, HNRNPH2, HNRNPH3, HNRNPK, HNRNPL, HNRNPM, HNRNPR, HNRNPU, HNRNPUL1, HPRT1, HSD17B10, HSD17B4, HSP90AA1, HSP90AA2P, HSP90AB1, HSP90B1, HSPA1B, HSPA1L,
HSPA4, HSPA5, HSPA6, HSPA7, HSPA8, HSPA9, HSPB1, HSPD1, HSPE1, HSPH1, IGF2BP1, IGF2BP3, IGHG2, IGHM, IGKV1-5, ILF2, ILF3, IMPDH2, IPO5, JUP, KARS1, KBTBD6, KEAP1, KHSRP, KRT1,
KRT10, KRT13, KRT14, KRT16, KRT17, KRT2, KRT24, KRT3, KRT4, KRT5, KRT6A, KRT6B, KRT6C, KRT75, KRT76, KRT77, KRT82, KRT9, KYAT3, LDHA, LETM2, LGALS3BP, LGALS7B, LGMN, LMNA,
LSM2, LYAR, MATR3, MCM3, MCM5, MDH2, MIF, MOV10, MTHFD1, MYBBP1A, MYC, MYH9, MYL6, NACA, NAP1L1, NBR1, NCOA7, NEDD4, NEDD8, NEK9, NIF3L1, NIPSNAP1, NIPSNAP2, NME1, NPM1,
NSMAF, NUCLEOLIN, NUDT1, NUDT21, NUP210, NUP214, NUP88, NXF1, PABPC1, PABPC4, PABPN1, PAICS, PCBD1, PCBP1, PCBP2, PDIA3, PDIA6, PFN1, PFN2, PGAM2, PGK1, PHB1, PHGDH, PIP, PKM,
PKP1, PLEC, PLOD1, PLOD3, PLS3, POF1B, POLR2A, PPIA, PPP2CA, PPP2R1A, PPP2R2B, PRDX1, PRDX2, PRDX3, PRDX4, PRDX6, PRKCI, PRKDC, PRMT1, PRMT5, PRPF19, PRPF38B, PRPF39, PRPH, PRRC2C,
PSMA6, PSMB1, PSMB2, PSMB5, PSMC3, PTBP1, PWP1, RAB15, RAB1A, RAB33B, RAB39A, RAB7A, RANBP6, RBBP4, RBBP6, RBM14, RBM34, RBM39, RBMXL2, RCBTB1, RCC2, RCN2, RDX, RO60, RPL10A,
RPL10L, RPL11, RPL12, RPL13, RPL13A, RPL14, RPL15, RPL18, RPL19, RPL21, RPL22, RPL23A, RPL24, RPL27, RPL3, RPL30, RPL31, RPL36, RPL4, RPL5, RPL6, RPL7A, RPL8, RPLP0, RPLP1,
RPLP2, RPN1, RPS10, RPS13, RPS14, RPS16, RPS17, RPS18, RPS19, RPS2, RPS20, RPS23, RPS24, RPS3, RPS4X, RPS5, RPS6, RPS7, RPS8, RPS9, RPTN, RSL1D1, RTCB, RUVBL2, S100A11,
S100A16, S100A8, S100A9, SAMHD1, SDHA, SDHB, SEC23A, SEC24A, SEC24B, SEC24C, SERBP1, SERPINB13, SERPINB2, SERPINB3, SERPINB4, SF3B3, SFN, SFPQ, SLC25A3, SLC25A5, SNRNP200, SNRNP70, SNRPB, SNRPC, SNRPD1,
SNRPD2, SNRPD3, SNRPE, SNRPG, SPTAN1, SPTBN1, SQSTM1, SRP14, SRRT, SRSF1, SRSF3, SRSF5, SRSF7, SSB, SSBP1, SSR4, STBD1, SUPT16H, SYNCRIP, TAF15, TAGLN2, TBC1D2B, TCP1, TENM3, TEX10,
TF, TFG, TGM1, TIA1, TIAL1, TIMM50, TMED10, TMEM160, TNRC6B, TOP1, TRA2A, TRAP1, TRIM21, TUBA1C, TUBA4A, TUBB, TUBB1, TUBB4B, TXN, U2AF2, U2SURP, UBA52, UBC, VDAC2, VIM,
VTN, WBP2, WDR11, WDR45B, WDR77, XRCC6, XRN2, YAE1, YTHDC2, YWHAB, YWHAE, YWHAZ
